Organism: Homo sapiens
Source: DISEASES (Jensen lab), knowledge channel; confidence from 1 to 5

Genes annotated directly (1):
- TAFAZZIN (tafazzin, phospholipid-lysophospholipid transacylase): confidence 5, MedlinePlus

Term: Barth syndrome
A 3-methylglutaconic aciduria that is characterized by dilated cardiomyopathy with endocardial fibroelastosis, a predominantly proximal skeletal myopathy, growth retardation, neutropenia, and organic aciduria, particularly excess of 3-methylglutaconic acid and that has material basis in mutation in the tafazzin gene on chromosome Xq28.
Identifier: DOID:0050476
Synonyms: 3 methylglutaconicaciduria type 2; 3-methylglutaconic aciduria type 2; 3-Methylglutaconicaciduria Type II; 3-methylglutaconic aciduria type II; BTHS; cardioskeletal myopathy-neutropenia syndrome
Parent terms: is a 3-methylglutaconic aciduria; is a X-linked recessive disease; is a congenital heart disease; is a syndrome; is a lipid metabolism disorder; is a Multiple Abnormalities
